Organism: Mus musculus
Source: singleCellBase
Tissue: Breast

Markers, PMID 31541031 (2):
- Adgre1 (adhesion G protein-coupled receptor E1)
- Mrc1 (mannose receptor, C type 1)

Markers, PMID 31881983 (1):
Itgam

Markers, PMID 32117236 (4):
- Retnlg (resistin like gamma)
- Ly6g (lymphocyte antigen 6 family member G)
- Cd14 (CD14 antigen)
- Cd68 (CD68 antigen)

Markers, PMID 32117236 (4):
- C1qa (complement component 1, q subcomponent, alpha polypeptide)
- Adgre1 (adhesion G protein-coupled receptor E1)
- Fcgr2b (Fc receptor, IgG, low affinity IIb)
- Mrc1 (mannose receptor, C type 1)

Cell type: Myeloid cells, Breast
Subtypes: Ly6g+Cd68+ myeloid cells; F4/80+Cd68+ myeloid cells
Papers: Myeloid cell_synthesized coagulation factor X dampens antitumor immunity | S100a4 upregulation in Pik3caH1047R;Trp53R270H;MMTV-Cre-driven mammary tumors promotes metastasis | Transcriptomic Features of T Cell-Barren Tumors Are Conserved Across Diverse Tumor Types
